sorocarp stalk development
Dictyostelium discoideum, Gene Ontology annotations

The process whose specific outcome is the progression of the sorocarp stalk over time, from its formation to the mature structure. The sorocarp stalk is a tubular structure that consists of cellulose-covered cells stacked on top of each other and surrounded by an acellular stalk tube composed of cellulose and glycoprotein. An example of this process is found in Dictyostelium discoideum.

Identifier: GO:0031150
Synonyms: sorophore development
Parent terms: is a socially cooperative development; part of culmination involved in sorocarp development
Child terms with annotated genes: sorocarp stalk cell differentiation (28); sorocarp stalk morphogenesis (9)
Aspect: biological process
Evidence codes: IDA direct assay; IEA electronic annotation; IMP mutant phenotype

Genes annotated directly (9):
- aarA (hypothetical protein): involved in, IMP PMID:21393547
- dcsA (UDP-glucose:1,4-beta-D-glucan 4-beta-D-glucosyltransferase): involved in, IMP PMID:10681463
- DDB_G0274805 (SH3 domain-containing protein): acts upstream of or within, IMP PMID:21401524
- DDB_G0291342 (C2H2-type zinc finger-containing protein): acts upstream of or within, IMP PMID:22944283
- dhkA (HisK family protein kinase): acts upstream of or within, IMP PMID:8670894
- rapgapB (RapGAP/RanGAP domain-containing protein): involved in, IDA (part of altruistic, chimeric sorocarp development; has input tgrB1; has input tgrC1) PMID:39502291
- roco11 (ROCO family protein kinase): involved in, IEA
- roco4 (ROCO family protein kinase): acts upstream of or within, IMP PMID:20348387 | involved in, IEA
- vinA (vinculin A): involved in, IMP PMID:21393547

Further genes annotated to more specific terms (32):
- canA (CaM-dependent protein phosphatase, catalytic subunit)
- cpnA (copine A)
- ctxA (actin binding protein)
- DDB_G0267562 (hypothetical protein)
- DDB_G0270306 (hypothetical protein)
- DDB_G0271806 (RapGAP/RanGAP domain-containing protein)
- DDB_G0272999 (polycystin-2-like protein)
- DDB_G0274743 (MIZ-type zinc finger-containing protein)
- DDB_G0282861 (hypothetical protein)
- DDB_G0283983 (filamin/ABP280 repeat-containing protein)
- DDB_G0290959 (hypothetical protein)
- DG1062 (hypothetical protein)
- dhkD (HisK family protein kinase)
- dmtA (O-methyltransferase family 2 protein)
- dstA (signal transducer and activator of transcription family protein)
- expl3 (expansin-like protein)
- gtaC (GATA zinc finger domain-containing protein 3)
- hd (Huntingtin family protein)
- helF (DEAD/DEAH box helicase)
- padA (nmrA-like family protein)
- psenA (peptidase A22 family protein)
- psenB (peptidase A22 family protein)
- rbrA (C3HC4-type zinc finger-containing protein)
- rgaA (IQGAP-related protein)
- rheb (Ras GTPase)
- sir2A (NAD(+)-dependent deacetylase, silent information regulator protein family protein)
- spsA (hypothetical protein)
- stlA (beta-ketoacyl synthase family protein)
- stlB (beta-ketoacyl synthase family protein)
- tagB (ABC transporter B family protein)
- tcf25 (Nulp1-type basic helix-loop-helix domain-containing protein)
- tgrC1 (IPT/TIG domain-containing protein)
